Phenotype: resistance to chemicals: increased (elisidepsin)
Species: Saccharomyces cerevisiae S288C
Database: Saccharomyces Genome Database phenotype annotations
Parent terms: is a resistance to chemicals: increased

Genes whose perturbation gives this phenotype (20):
- CYS3 (cystathionine gamma-lyase CYS3): null, systematic mutation set PMID:19047157
- GSF2 (Gsf2p): null, systematic mutation set PMID:19047157
- HDA1 (histone deacetylase HDA1): null, systematic mutation set PMID:19047157
- IZH3 (Izh3p): null, systematic mutation set PMID:19047157
- MFA1 (mating pheromone a): null, systematic mutation set PMID:19047157
- NOP16 (Nop16p): null, systematic mutation set PMID:19047157
- SCS7 (fatty acid alpha-hydroxylase): repressible, classical genetics PMID:19047157; null, systematic mutation set PMID:19047157
- SKO1 (Sko1p): null, systematic mutation set PMID:19047157
- SPT23 (Spt23p): null, systematic mutation set PMID:19047157
- STE24 (zinc metalloprotease): null, systematic mutation set PMID:19047157
- TCB3 (Tcb3p): null, systematic mutation set PMID:19047157
- TPO4 (Tpo4p): null, systematic mutation set PMID:19047157
- UPF3 (Upf3p): null, systematic mutation set PMID:19047157
- YAL042C-A: null, systematic mutation set PMID:19047157
- YCL076W: null, systematic mutation set PMID:19047157
- YGR025W (uncharacterized protein): null, systematic mutation set PMID:19047157
- YGR026W (uncharacterized protein): null, systematic mutation set PMID:19047157
- YGR054W (translation initiation factor 2A): null, systematic mutation set PMID:19047157
- YGR130C (uncharacterized protein): null, systematic mutation set PMID:19047157
- YNL040W (putative alanine--tRNA ligase): null, systematic mutation set PMID:19047157
